Organism: Rattus norvegicus
Source: Gene Ontology annotations
Aspect: biological process
Evidence codes: IEA electronic annotation; ISO sequence orthology; ISS sequence or structural similarity

Genes annotated directly (3):
- Atp6v0a4 (ATPase H+ transporting V0 subunit a4): involved in, IEA; ISO
- Atp6v1b1 (ATPase H+ transporting V1 subunit B1): involved in, IEA; ISO
- Slc22a6 (solute carrier family 22 member 6): involved in, ISS; IEA; ISO

Further genes annotated to more specific terms (12):
Slc5a2, Abcg2, Slc22a12, Ednrb, Umod, Comt, Cln3, Pth1r, Nr3c2, Pth, Gnas, Abcg3l3

GO term: renal tubular secretion
The elimination of substances from peritubular capillaries (or surrounding hemolymph in invertebrates) into the renal tubules to be incorporated subsequently into the urine. Substances that are secreted include organic anions, ammonia, potassium and drugs.
Identifier: GO:0097254
Parent terms: is a renal system process; is a excretion
Child terms with annotated genes: renal sodium excretion (4); renal potassium excretion (2); renal phosphate excretion (3); renal urate salt excretion (4)
